Gene set: abnormality of mouth size
Species: Homo sapiens
Database: Harmonizome dataset HPO Gene-Disease Associations
Link: http://compbio.charite.de/hpoweb/showterm?id=HP:0011337
Set type: phenotype
Association: gene-phenotype associations by mapping disease genes to disease phenotypes
Measurement: association by data aggregation

Genes (173):
ABCC9 ACTB ACTG1 ADAMTSL2 ADSL AGA AKT3 ALDH18A1 ANKRD11 AP1S2 AP4E1 AP4S1 ARID1A ARID1B ATIC ATP10A ATP6V0A2 ATRX B3GAT3 B3GLCT B4GALT7 BAZ1B BCR BMP2 BPNT2
CAMTA1 CANT1 CC2D2A CCBE1 CCND2 CD96 CDC6 CDKL5 CDT1 CHD7 CHRNA1 CHRND CHRNG CHST14 CLCF1 CLIP2 COL11A1 COL11A2 COL2A1 COL7A1 CREBBP CRKL CRLF1 CYFIP1 DDX11
DHCR24 DHCR7 DOK7 EIF4A3 ELN EPHX1 FAM111A FAM20C FAT4 FBN1 FGFR2 FGFR3 FLNA GABRD GALNS GBA1 GLB1 GNAI3 GNS GPC3 GPC4 GSC GTF2I GTF2IRD1 HDAC6
HDAC8 HSPG2 IDUA INSR IRX5 KCNAB2 KCNJ8 LARP7 LIG4 LIMK1 LMNA MAPK1 MBD5 MECP2 MED12 MGAT2 MKS1 MMP1 MYBPC1 MYH3 NALCN NOTCH2 NRXN1 NSUN2 OCA2
OFD1 ORC1 ORC4 ORC6 OTX2 PAFAH1B1 PAX3 PIEZO2 PIGA PIGL PIK3CA PIK3R2 PLCB4 POLR1C POLR1D PQBP1 PRDM16 PRRX1 PTCH1 PTDSS1 PTEN RAB40AL RAI1 RAPSN RECQL4
RFC2 RIPK4 ROR2 RPGRIP1L RPS6KA3 SALL1 SATB2 SEC23A SEMA3E SEPTIN9 SF3B4 SH3PXD2B SKI SKIC3 SLCO5A1 SMAD4 SMARCA2 SMARCA4 SMARCB1 SMARCE1 SNIP1 SNRPN SOX11 SP7 SPEG
SRCAP STRADA SULF1 TBC1D20 TBL2 TBX2 TBX4 TCF4 TCOF1 TMCO1 TMEM67 TMEM70 TNNI2 TNNT3 TP63 TPM2 UBE2A UBE3A UBE3B WNT3 YWHAE ZBTB16 ZMPSTE24
